# Quinapril Action Pathway

Organism: Mus musculus
Source: SMPDB, Enrichment Map gene sets
Note: members projected from human orthologs

Genes (2):
- Ace (angiotensin I converting enzyme)
- Agt (angiotensinogen)

Identifier: SMP0000153
